other organism cell membrane
Mus musculus, Gene Ontology annotations

The cell membrane of a secondary organism with which the first organism is interacting.

Identifier: GO:0044218
Parent terms: is a other organism part
Aspect: cellular component
Evidence codes: IEA electronic annotation; ISO sequence orthology; ISS sequence or structural similarity

Genes annotated directly (8):
- C8g (complement component 8, gamma polypeptide): is active in, IEA; ISO
- C9 (complement component 9): is active in, ISS; IEA; ISO
- C8a (complement component 8, alpha polypeptide): is active in, ISS; IEA; ISO
- AI182371 (expressed sequence AI182371): is active in, ISO
- Hc (hemolytic complement): is active in, ISS; ISO
- C7 (complement component 7): is active in, IEA; ISO
- C8b (complement component 8, beta polypeptide): is active in, ISS; IEA; ISO
- C6 (complement component 6): is active in, ISO
